# GO0004656 procollagen proline 4 dioxygenase activity

Organism: Homo sapiens
Source: miEAA, miRWalk GO mature

microRNAs (14):
- hsa-miR-484
- hsa-miR-941
- hsa-miR-92a-3p
- hsa-miR-335-5p
- hsa-miR-122-5p
- hsa-miR-18a-3p
- hsa-miR-877-3p
- hsa-miR-9-5p
- hsa-miR-30a-5p
- hsa-miR-210-3p
- hsa-miR-320a-3p
- hsa-miR-124-3p
- hsa-miR-615-3p
- hsa-miR-183-5p
